insulin receptor binding
Mus musculus, Gene Ontology annotations

Binding to an insulin receptor.

Identifier: GO:0005158
Parent terms: is a signaling receptor binding
Aspect: molecular function
Evidence codes: IBA biological aspect of ancestor; IDA direct assay; IEA electronic annotation; IPI physical interaction; ISO sequence orthology; ISS sequence or structural similarity

Genes annotated directly (13):
- Grb10 (growth factor receptor bound protein 10): enables, IPI with Insr PMID:15664450; IBA; ISO
- Irs1 (insulin receptor substrate 1): enables, IEA; ISS; ISO
- Ccdc88a (coiled coil domain containing 88A): enables, ISS; IEA; ISO
- Ins1 (insulin I): enables, IBA; ISO; IEA
- Ptpn1 (protein tyrosine phosphatase, non-receptor type 1): enables, ISO; IEA
- Sorbs1 (sorbin and SH3 domain containing 1): enables, IDA PMID:9447983; ISO
- Ptpn11 (protein tyrosine phosphatase, non-receptor type 11): enables, ISO; IEA
- Igf1 (insulin-like growth factor 1): enables, IDA PMID:21677284; IEA; ISO
- Irs4 (insulin receptor substrate 4): enables, IEA
- Lmbrd1 (LMBR1 domain containing 1): enables, IDA PMID:24078630
- Irs3 (insulin receptor substrate 3): enables, IEA
- Ins2 (insulin II): enables, IBA; ISO
- Pik3r1 (phosphoinositide-3-kinase regulatory subunit 1): enables, ISS; IEA; ISO

Genes annotated directly: enables, ISO (9):
App Enpp1 Igf1r Pdpk1 Plcg1 Ptprf Slc2a2 Snx1 Src

Genes annotated directly: enables, IEA; ISO (5):
Shc1 Irs2 Snx4 Igf2 Snx2
